Organism: Homo sapiens
Source: Harmonizome dataset PFOCR Pathway Figure Associations 2024
Set type: pathway
Association: protein-pathway associations extracted from figures in published literature
Measurement: association by literature curation

Genes (8):
ATF3, BTG2, CABYR, CP, GADD45A, PPM1D, RPS27, XPC

Gene set: PMC10671144__F3
Upstream regulator analysis of cisplatin revealed the upregulation in FAS, PRKCA, and CDKN1A, and involvement of tumor microenvironment pathway (lung adenocarcinoma (LUAD) [lung] cisplatin 9800) (Pathway Figure Optical Character Recognition, )
Study: PMC10671144
Link: https://pfocr.wikipathways.org/figures/PMC10671144__F3.html
